RNA 2'-phosphatase activity
Macaca mulatta, Gene Ontology annotations

Catalysis of the reaction: H2O + a 3'-end 2'-phospho-ribonucleotide-RNA = a 3'-end ribonucleotide-RNA + phosphate.

Identifier: GO:0160273
Synonyms: Ribonucleic acid 2'-phosphatase activity; RNA 2'-Pase activity
Parent terms: is a phosphatase activity; is a catalytic activity, acting on RNA
Aspect: molecular function
Evidence codes: IEA electronic annotation

Genes annotated directly (1):
- ANGEL2 (angel homolog 2): enables, IEA
